Transcription factor: IKZF5 (IKAROS family zinc finger 5)
Species: Homo sapiens
Database: ChEA3 tissue library, fibroblast
Content: genes co-expressed with the factor in samples of this tissue

Co-expressed genes (300):
AC009263.2 OR2A4 MTCO1P35 RP1-37N7.5 OR52E1 RP4-560B9.5 RP11-1H8.6 IGKV1D-43 INS OR2L6P IGLV4-69 ARL2BPP3 RP11-498M14.1 CTLA4 OR11H6 IMPDH1P4 GCG ATP5F1AP7 GKN2 XPO6P1 RPL7P17 NCOR1P1 CROCC2 AC002310.10 FOLH1
ELOBP1 CAPN8 RPS10P3 SLC34A3 FOLH1B RP5-837J1.1 RPL23AP46 REXO1L6P RP11-632C17__A.1 FOXB2 AC115617.2 CH17-39B16.5 DASS-23B5.1 RP11-298C3.2 RP11-120J4.1 IGLC1 SERTM1 ACTG1P19 AC129492.1 IGHV3-33 ADAMTS20 MUC5AC SUMO1 TIMCCP1 RP11-17M15.2
CTD-2651B20.4 AC108039.1 RPL34P27 RPL29P11 EEF1B2P6 SIAH1 MTRNR2L5 NSFP1 CHRAC1 SELENOT SCO2 ACTBP9 AC127070.1 CAPZA2 UBE2D3 LRRC77P AC090804.1 DEF6 SCN4A RPSAP12 MUC15 MRPL13 SERP1 SYNJ2BP-COX16 SKP1
AL021546.6 ADAM5 AC010677.5 TMEM60 IGHM RAB4A LRRC63 CCDC12 ACTR6 CNBP SRP14 CTD-3138B18.4 ARLN SKOR2 RAB18 PSMD10 CD300E RPL7P32 CDC37L1 MRPL50 SMN2 EID1 TMEM167A RAB1A RP11-113A11.1
TOMM5 RPSAP46 RP11-438J1.1 REEP5 UBE2D1 EFCAB3 CD164 NBDY TIGAR TMEM42 C18orf32 SVIP RAB2A RP11-74C1.2 ANAPC13 ATP6V1D PPP2R3C MAT2B SH3BGRL BCAS2 MOB4 SAP18 PSMD14 IER3IP1 CHURC1
YAE1 TMEM230 YWHAZ RP11-345J4.3 AP3S1 NDUFAF4 PSMA4 BZW1 SELENOF EIF1B SLITRK3 DSTN ARF4 CYP11A1 TCEAL9 MTX2 JAZF1 ATG5 FKBP3 GHITM HIGD1A SPCS2 RP11-1109M24.14 ATP6V1G1 SRP9
MRPL19 POLR2K PSMA2 MRPL22 C10orf53 MNAT1 RLIG1 CHMP5 XYLB ANAPC10P1 NDUFB3 BET1 CCDC90B UFM1 RPL5P9 GNG11 PPIL4 EMC4 STARD3NL AC005251.3 RP11-618P17.4 C11orf58 SDCBP CMC1 KIAA1586
GET1 UNC50 DNAJB9 SCOC CNIH1 LY96 SNX3 STMP1 SF3B6 MAP1LC3B CTBS TCEAL7 COMMD3 DCAF13 CEP70 RNY4P13 RP4-791C19.1 NDUFC1 PPA2 RWDD1 UBE2E2 NDUFB6 GABARAPL2 TXNDC17 GNG5
SHOC2 EEF1E1 FCGBP STK17A TMEM128 FYRD1 VBP1 RPL4P5 TMEM70 CCDC169 SYF2 TM9SF2 UBE2V2 COPS8 PSMA1 DNAJC19 RBIS KGD4 SWT1 TSG101 RP11-777B9.5 TMED2 ITM2B CYCS ARPC5
DEDD SCP2 TMEM186 C14orf119 ATP6AP2 VPS29 COX16 UBE2L3 DNAJA1 GOLT1B YWHAQ MC2R NDUFA5 RNF13 NDUFC2 RAP1B MRPS10 MED21 SLC66A3 RIOK2 PRDX3 DCTN6 RP11-423H2.1 PSMA3 TRAK2
MRPS35 TAC4 TMEM9B ARL6IP5 CCDC28A ABT1 RP11-12M9.4 VPS26A VTA1 RAMAC PDCD2 GGPS1 SEM1 CNEP1R1 C15orf61 GABRB2 BCAT2 TXNDC9 PFN2 TRIM6 TMBIM4 MRPS14 PTS TXNL1 CD59
TMEM242 YIPF6 TMEM243 MRPS18C PYURF AC009413.2 SNRPE SC5D GNG10 CTD-2021K4.1 BTF3L4 MORF4L2 TMEM59 RABIF MBIP SMIM15 TFG SCCPDH RP11-611O2.3 FRMPD4 IGLC3 NDUFV2P1 AK6 TMCO1 CISD2
